# ARF4

Organism: Homo sapiens
Source: miEAA, miRTarBase mature

microRNAs (5):
- hsa-miR-142-3p
- hsa-miR-361-5p
- hsa-miR-221-3p
- hsa-miR-1-3p
- hsa-miR-7-5p
